Organism: Rattus norvegicus
Source: SMPDB, Enrichment Map gene sets
Note: members projected from human orthologs

Genes (21):
- Agxt (alanine--glyoxylate aminotransferase)
- Aldh2 (aldehyde dehydrogenase 2 family member)
- Amt (aminomethyltransferase)
- Cth (cystathionine gamma-lyase)
- Dld (dihydrolipoamide dehydrogenase)
- Dmgdh (dimethylglycine dehydrogenase)
- Gamt (guanidinoacetate N-methyltransferase)
- Gars1 (glycyl-tRNA synthetase 1)
- Gatm (glycine amidinotransferase)
- Gcat (glycine C-acetyltransferase)
- Gnmt (glycine N-methyltransferase)
- Maoa (monoamine oxidase A)
- Phgdh (phosphoglycerate dehydrogenase)
- Psat1 (phosphoserine aminotransferase 1)
- Psph (phosphoserine phosphatase)
- Sardh (sarcosine dehydrogenase)
- Sars1 (seryl-tRNA synthetase 1)
- Sds (serine dehydratase)
- Shmt1 (serine hydroxymethyltransferase 1)
- Shmt2 (serine hydroxymethyltransferase 2)
- Srr (serine racemase)

Pathway: Sarcosinemia
Identifier: SMP0000244
